Hyperkinesia, Generalized
Homo sapiens, DisGeNET, curated associations

UMLS: C0751217
Class: Sign or Symptom

Associated genes (32):
- ADCY1 (adenylate cyclase 1): score 0.30; CTD; 1 papers
- ADCY8 (adenylate cyclase 8): score 0.30; CTD; 1 papers
- ADORA2A (adenosine A2a receptor): score 0.30; CTD; 1 papers
- BCHE (butyrylcholinesterase): score 0.30; CTD; 1 papers
- CALCA (calcitonin related polypeptide alpha): score 0.30; CTD; 2 papers
- CCK (cholecystokinin): score 0.30; CTD; 2 papers
- CRHR1 (corticotropin releasing hormone receptor 1): score 0.30; CTD; 1 papers
- DRD1 (dopamine receptor D1): score 0.30; CTD; 1 papers
- DRD2 (dopamine receptor D2): score 0.30; CTD; 2 papers
- DRD3 (dopamine receptor D3): score 0.30; CTD; 1 papers
- FOS (Fos proto-oncogene, AP-1 transcription factor subunit): score 0.30; CTD; 1 papers
- GABBR1 (gamma-aminobutyric acid type B receptor subunit 1): score 0.30; CTD; 1 papers
- GCG (glucagon): score 0.30; CTD; 1 papers
- GRIA1 (glutamate ionotropic receptor AMPA type subunit 1): score 0.30; CTD; 2 papers
- GRIA2 (glutamate ionotropic receptor AMPA type subunit 2): score 0.30; CTD; 1 papers
- HTR2A (5-hydroxytryptamine receptor 2A): score 0.30; CTD; 2 papers
- HTR2C (5-hydroxytryptamine receptor 2C): score 0.30; CTD; 1 papers
- IL2 (interleukin 2): score 0.30; CTD; 1 papers
- MAP6 (microtubule associated protein 6): score 0.30; CTD; 1 papers
- NGF (nerve growth factor): score 0.30; CTD; 1 papers
- NPY (neuropeptide Y): score 0.30; CTD; 1 papers
- NPPC (natriuretic peptide C): score 0.30; CTD; 1 papers
- NTRK2 (neurotrophic receptor tyrosine kinase 2): score 0.30; CTD; 2 papers
- NTS (neurotensin): score 0.30; CTD; 2 papers
- OXT (oxytocin/neurophysin I prepropeptide): score 0.30; CTD; 1 papers
- SLC6A3 (solute carrier family 6 member 3): score 0.30; CTD; 2 papers
- SNCG (synuclein gamma): score 0.30; CTD; 1 papers
- TH (tyrosine hydroxylase): score 0.30; CTD; 1 papers
- CNTNAP2 (contactin associated protein 2): score 0.30; CTD; 1 papers
- DISC1 (DISC1 scaffold protein): score 0.30; CTD; 1 papers
- GIT1 (GIT ArfGAP 1): score 0.30; CTD; 1 papers
- NPS (neuropeptide S): score 0.30; CTD; 1 papers
